Organism: Homo sapiens
Source: ChEA3 tissue library, cervix
Content: genes co-expressed with the factor in samples of this tissue

Co-expressed genes (300):
CTU1, RTN4R, CBX8, PRR7, CTXN1, CTAG2, FOXO6, DCXR, SHD, RP11-342M3.2, RHBDL1, EFNA2, ERF, FAM174C, ADAT3, EMC6, MNX1, MPV17L2, MRPL41, DLX3, SLC25A22, METTL26, CLIC3, MRPS34, TLX3,
MRPL4, MRPL23, MAFA, MRPL38, SOX18, SNCG, NICOL1, FZD9, ALKBH7, MRPS12, FBXL15, SDF2L1, CBX4, ADAMTSL5, ZNF296, TMEM160, NKX2-8, RPRM, PRRX2, AKT1S1, RP11-80H5.5, SNAPC2, CHCHD10, NDUFAF3, MEIOSIN,
ATP6V0C, MAP2K7, KREMEN2, PGP, MIF, IRF2BP1, ADM5, THAP8, NAA38, TSR3, NR2F6, RP11-736N17.11, MLF2, RPL36, ATG4D, ZGLP1, STRA13, GJD3, TRABD, AC006011.4, NTHL1, CPLX1, REPIN1, NKX2-1, TIMM13,
CCDC137, PLPPR2, B4GALT2, GADD45GIP1, CCNO, MRPL12, NME4, RNF126, IDH3G, MIR1199, MCAT, TEAD4, LRRC26, GFY, FAM222A, SOX12, NDUFA11, BARX1, GPS1, RP11-45M22.4, TRIP6, GCAT, C6orf136, RP5-862P8.3, C1QTNF8,
NME3, KLF18, WBP2, MON1A, METRN, TMUB1, RP1-179P9.3, MRPL34, CDC34, ZNF628, CCDC116, RTN4RL1, CASKIN2, ABCD1, EXOSC4, MLST8, MPND, POLR2L, RPUSD1, ROGDI, GSTA3, RP11-313M3.1, AMH, AL034550.1, OTX1,
YIF1B, CBFA2T3, DNLZ, RPS15, HSPB7, TOR2A, CLDND2, MYL11, GSK3A, PFDN6, RPLP2, LAGE3, USP2, ZNF579, CACTIN, LRFN1, SLC10A3, DDA1, HPD, NDUFB10, DCAF15, RTN4RL2, PEMT, CKB, PWWP2B,
PAFAH1B3, ARHGDIA, FBXL16, GJC2, PEX14, GRIN1, ATN1, CTD-2134P3.2, UBALD1, CALY, BGLAP, COX5B, CLPP, HIC2, BORCS6, SMIM1, PDF, TCAP, GPX4, POLRMTP1, PDXP, ACD, PNPLA2, GPER1, RNASEK,
AC129492.1, COMTD1, JOSD2, MMP15, SLC25A1, CDR2L, CYB5R3, ORAI1, EPOP, SCYL1, INPP5J, DLX2, S1PR5, SELENOO, SLC39A3, FLYWCH2, RP11-540D14.8, CYCSP6, GATA5, CPTP, TRIM47, CILP2, FIZ1, TESK1, DDX54,
C19orf73, CITED4, TUSC2, STRN4, CEBPA, CCDC107, FOXL2, LIN37, LTBR, HYAL2, UNC119, GAS2L1, ROM1, ARL4D, SSC4D, AC003006.7, SLC2A4RG, SLC25A39, GET3, ANKRD13B, NR1H2, HEY2, FAM78A, ZNF777, SGCA,
PWP2, FAM171A2, PDE6G, BCL2L12, ELOF1, ISL2, C8G, PIN1, PIAS4, ABHD8, SYNGR4, ZNF837, PAGE1, HYAL3, DUSP8, PCSK4, ZC3H18, FDXR, SYNGR3, AC112497.1, TRIR, MRPL54, RANBP3, CCDC124, INO80E,
RP1-169K13.3, SELENOM, CBX2, GALR2, CDKN2A, RNF220, RAC3, PYCR1, PIERCE1, SAP25, RAB5C, STX10, GAMT, MAP1S, ICAM5, FAM201B, C19orf53, RP11-618P17.4, COPE, INO80B, SPATC1L, CSAG1, FAM131C, ZNF598, RTL8A,
HRCT1, SPACDR, NSMF, IRX3, MAPK7, ZNF653, C1QTNF12, LYPD3, TSPO, ITPKA, RBPMS2, UNK, CSAG4, TNK1, SHBG, UBE2M, RP11-352E6.2, NDUFA3, CACNG3, SLC38A12, RRP1, CTU2, FSCN1, MADCAM1, SIX2

Transcription factor: ETV2 (ETS variant transcription factor 2)
